cell morphogenesis involved in differentiation (GO:0000904)
Drosophila melanogaster, FlyEnrichr library GO Biological Process GeneRIF

Set type: genes linked to the term through PubMed papers that mention both

Genes (15):
vvl, pasha, Mlf, Pvr, grh, DnaJ-1, sd, drosha, lz, DIP2, Cbl, Myc, Mp, N, aub
